Organism: Homo sapiens
Source: Harmonizome dataset GO Biological Process Annotations 2025
Set type: biological process
Association: gene-biological process associations from curated gene annotations
Measurement: association by literature curation

Genes (22):
MPHOSPH9, GDI2, KIF24, TCHP, YAP1, LIMA1, TRIM32, LIMK2, CCP110, MARCHF7, TESK1, CEP97, EVI5L, MAP4, WDR44, AKT1, CDK10, TBC1D30, TBC1D7, ODF2L, LPAR1, LUZP1

Set: negative regulation of cilium assembly
Any process that stops, prevents or reduces the frequency, rate or extent of cilium assembly. (Gene Ontology, GO_1902018)
Link: http://amigo.geneontology.org/amigo/term/GO:1902018
